regulation of ceramide biosynthetic process
Homo sapiens, Harmonizome dataset GO Biological Process Annotations 2025

Any process that modulates the frequency, rate or extent of a ceramide biosynthetic process. (Gene Ontology, GO_2000303)

Link: http://amigo.geneontology.org/amigo/term/GO:2000303
Set type: biological process
Association: gene-biological process associations from curated gene annotations
Measurement: association by literature curation

Genes (11):
- ENPP7 (ectonucleotide pyrophosphatase/phosphodiesterase 7)
- ORMDL1 (ORMDL sphingolipid biosynthesis regulator 1)
- ORMDL2 (ORMDL sphingolipid biosynthesis regulator 2)
- ORMDL3 (ORMDL sphingolipid biosynthesis regulator 3)
- PAQR4 (progestin and adipoQ receptor family member 4)
- PLA2G6 (phospholipase A2 group VI)
- PRKCD (protein kinase C delta)
- SAMD8 (sterile alpha motif domain containing 8)
- SIRT3 (sirtuin 3)
- SPHK1 (sphingosine kinase 1)
- SPHK2 (sphingosine kinase 2)
